Disease: metabolic dysfunction-associated steatohepatitis
Species: Mus musculus
Database: Rat Genome Database disease ontology annotations
Description: A metabolic dysfunction-associated steatotic liver disease characterized by the presence of inflammation with hepatocyte injury such as ballooning, with or without fibrosis.
Identifier: DOID:0080547
Synonyms: MASH; NASH; non-alcoholic steatohepatitis; nonalcoholic steatohepatitis
Parent terms: is a metabolic dysfunction-associated steatotic liver disease
Evidence codes: IAGP association of genotype and phenotype; IDA direct assay; IEP expression pattern; IMP mutant phenotype; ISO sequence orthology

Genes annotated directly (69):
- Abca1 (ATP-binding cassette, sub-family A member 1): treatment, IEP PMID:29505790
- Acaca (acetyl-Coenzyme A carboxylase alpha): treatment, ISO PMID:28458350
- Acer3 (alkaline ceramidase 3): ISO PMID:31949129 | disease progression, IEP PMID:31949129 | treatment, IMP PMID:31949129
- Acta2 (actin alpha 2, smooth muscle, aorta): IEP PMID:28100771
- Adipor2 (adiponectin receptor 2): IEP PMID:19763702 | susceptibility, ISO PMID:20606728 | treatment, IMP PMID:18666257; ISO PMID:20965162; ISO PMID:30131158
- Adra2a (adrenergic receptor, alpha 2a): ISO PMID:30009772
- Akt1 (Akt serine/threonine kinase 1): treatment, IEP PMID:33865013
- Apoa1 (apolipoprotein A-I): treatment, ISO PMID:24793484; ISO PMID:30187493
- Atg12 (autophagy related 12): treatment, ISO PMID:34052187
- Atg5 (autophagy related 5): treatment, ISO PMID:34052187
- Atg7 (autophagy related 7): treatment, ISO PMID:34052187
- Azgp1 (alpha-2-glycoprotein 1, zinc): treatment, ISO PMID:29608898
- Birc3 (baculoviral IAP repeat-containing 3): ISO PMID:29307797
- Bnip3l (BCL2/adenovirus E1B interacting protein 3-like): treatment, ISO PMID:34052187
- Ccl2 (C-C motif chemokine ligand 2): IEP PMID:24294355; IEP PMID:30369082; ISO PMID:24429361 | susceptibility, ISO PMID:20606728
- Ccl5 (C-C motif chemokine ligand 5): ISO PMID:27639593
- Cd68 (CD68 antigen): ISO PMID:21635548 | disease progression, IEP PMID:24294355; ISO PMID:28951310 | severity, ISO PMID:31337151
- Chit1 (chitinase 1): treatment, IEP PMID:40510344
- Cldn1 (claudin 1): IEP PMID:31189495
- Col1a1 (collagen, type I, alpha 1): ameliorates, IEP PMID:28100771 | treatment, ISO PMID:33315911
- Cpt1a (carnitine palmitoyltransferase 1a, liver): treatment, ISO PMID:28458350
- Cxcl10 (C-X-C motif chemokine ligand 10): ISO PMID:25048951 | severity, IMP PMID:25048951
- Cyp27a1 (cytochrome P450, family 27, subfamily a, polypeptide 1): ISO PMID:28774887
- Cyp7a1 (cytochrome P450, family 7, subfamily a, polypeptide 1): ISO PMID:28774887 | treatment, ISO PMID:30038487
- Gpbar1 (G protein-coupled bile acid receptor 1): treatment, ISO PMID:30038487
- Hspa5 (heat shock protein family A (Hsp70) member 5): disease progression, ISO PMID:28951310
- Htr2b (5-hydroxytryptamine (serotonin) receptor 2B): ISO PMID:33081272
- Icam1 (intercellular adhesion molecule 1): ISO PMID:21635548
- Idh2 (isocitrate dehydrogenase 2 (NADP+), mitochondrial): ameliorates, IMP PMID:28415887
- Ifng (interferon gamma): ameliorates, IEP PMID:28100771
- Il10 (interleukin 10): ISO PMID:28852433 | treatment, ISO PMID:31861497
- Il1b (interleukin 1 beta): ameliorates, IEP PMID:28100771
- Il6 (interleukin 6): ISO PMID:28852433 | ameliorates, IEP PMID:28100771 | treatment, ISO PMID:31861497
- Irf5 (interferon regulatory factor 5): ISO PMID:27942586
- Jak2 (Janus kinase 2): ameliorates, IMP PMID:28100771
- Krt18 (keratin 18): IAGP from MouseDO; ISO PMID:19333204 | severity, ISO PMID:18995215; ISO PMID:19585618; ISO PMID:21993925; 2 more
- Lepr (leptin receptor): susceptibility, ISO PMID:23278404
- Mcl1 (myeloid cell leukemia sequence 1): IMP PMID:32015322
- Mir21a (microRNA 21a): ISO PMID:26338827 | ameliorates, IMP PMID:26338827
- Mir221 (microRNA 221): disease progression, ISO PMID:22267590 | treatment, IMP PMID:30316865
- Mir222 (microRNA 222): disease progression, ISO PMID:22267590
- Mir223 (microRNA 223): IMP PMID:30964207; ISO PMID:30964207 | treatment, IDA PMID:31585800
- Mlxipl (MLX interacting protein-like): treatment, ISO PMID:28458350
- Mmp13 (matrix metallopeptidase 13): IEP PMID:24294355
- Mmp9 (matrix metallopeptidase 9): IEP PMID:24294355
- Myd88 (myeloid differentiation primary response gene 88): treatment, IEP PMID:25790822
- Nfe2l2 (nuclear factor, erythroid derived 2, like 2): treatment, ISO PMID:25385666
- Nfkb1 (nuclear factor of kappa light polypeptide gene enhancer in B cells 1, p105): treatment, ISO PMID:30038487
- Nox4 (NADPH oxidase 4): susceptibility, ISO PMID:20606728
- Nr1h4 (nuclear receptor subfamily 1, group H, member 4): ISO PMID:28774887 | treatment, ISO PMID:30038487
- Pck1 (phosphoenolpyruvate carboxykinase 1, cytosolic): treatment, ISO PMID:30038487
- Pdgfrb (platelet derived growth factor receptor, beta polypeptide): treatment, ISO PMID:33315911
- Pink1 (PTEN induced putative kinase 1): treatment, ISO PMID:34052187
- Prkn (parkin RBR E3 ubiquitin protein ligase): treatment, ISO PMID:34052187
- Ripk3 (receptor-interacting serine-threonine kinase 3): ISO PMID:21425308
- Scd1 (stearoyl-Coenzyme A desaturase 1): treatment, ISO PMID:28458350
- Serpinf1 (serine (or cysteine) peptidase inhibitor, clade F, member 1): ISO PMID:26121037 | treatment, ISO PMID:28365916
- Smad4 (SMAD family member 4): IMP PMID:29696816; ISO PMID:29696816
- Sod1 (superoxide dismutase 1, soluble): susceptibility, ISO PMID:20606728
- Sod2 (superoxide dismutase 2, mitochondrial): susceptibility, ISO PMID:20606728; ISO PMID:24649902
- Srebf1 (sterol regulatory element binding transcription factor 1): treatment, ISO PMID:28458350; ISO PMID:30038487
- Timp1 (tissue inhibitor of metalloproteinase 1): treatment, ISO PMID:33315911
- Tlr2 (toll-like receptor 2): IEP PMID:29482933
- Tlr9 (toll-like receptor 9): disease progression, IEP PMID:24650018
- Tnf (tumor necrosis factor): IEP PMID:28100771 | susceptibility, ISO PMID:20606728
- Txnip (thioredoxin interacting protein): IMP PMID:29482933
- Ubd (ubiquitin D): ISO PMID:30009772
- Ulk1 (unc-51 like kinase 1): treatment, ISO PMID:34052187
- Vwf (Von Willebrand factor): ISO PMID:16176196

Genes annotated directly: IAGP from MouseDO (4):
Amfr, Kif12, Nwd1, Mc4r
